Disease: Colorectal cancer, hereditary nonpolyposis, type 1
Species: Homo sapiens
Database: DisGeNET, curated associations
UMLS: C2936783
Class: Neoplastic Process

Associated genes (19):
- MSH2 (mutS homolog 2): score 0.60; GENOMICS_ENGLAND, UNIPROT; 55 papers
- ATM (ATM serine/threonine kinase): score 0.30; CLINGEN; 6 papers
- BARD1 (BRCA1 associated RING domain 1): score 0.30; CLINGEN; 4 papers
- CDH1 (cadherin 1): score 0.30; CLINGEN; 6 papers
- CDKN1B (cyclin dependent kinase inhibitor 1B): score 0.30; CLINGEN; 8 papers
- CTNNA1 (catenin alpha 1): score 0.30; CLINGEN; 0 papers
- EPHX1 (epoxide hydrolase 1): score 0.30; CLINGEN; 3 papers
- MSH3 (mutS homolog 3): score 0.30; CLINGEN; 6 papers
- PTPRJ (protein tyrosine phosphatase receptor type J): score 0.30; CLINGEN; 1 papers
- RPS20 (ribosomal protein S20): score 0.30; CLINGEN; 2 papers
- SMARCA4 (SWI/SNF related BAF chromatin remodeling complex subunit ATPase 4): score 0.30; CLINGEN; 2 papers
- XRCC4 (X-ray repair cross complementing 4): score 0.30; CLINGEN; 1 papers
- EXO1 (exonuclease 1): score 0.30; CLINGEN; 6 papers
- CHEK2 (checkpoint kinase 2): score 0.30; CLINGEN; 12 papers
- FAN1 (FANCD2 and FANCI associated nuclease 1): score 0.30; CLINGEN; 4 papers
- MLH3 (mutL homolog 3): score 0.30; CLINGEN; 6 papers
- SEMA4A (semaphorin 4A): score 0.30; CLINGEN; 2 papers
- NFKBIZ (NFKB inhibitor zeta): score 0.30; CLINGEN; 1 papers
- PALB2 (partner and localizer of BRCA2): score 0.30; CLINGEN; 7 papers
